Organism: Homo sapiens
Source: Probes & Drugs

Targets (6):
- ABCC1 (ATP binding cassette subfamily C member 1 (ABCC1 blood group)): biochemical pActivity 5.7; cellular pActivity 5.46
- ABCG2 (ATP binding cassette subfamily G member 2 (JR blood group)): biochemical pActivity 7.06; cellular pActivity 6.78
- CYP2C9 (cytochrome P450 family 2 subfamily C member 9): biochemical pActivity 5.22
- CYP2C19 (cytochrome P450 family 2 subfamily C member 19): biochemical pActivity 4.83
- ABCB1 (ATP binding cassette subfamily B member 1): cellular pActivity 6.03
- CYP1A2 (cytochrome P450 family 1 subfamily A member 2): biochemical pActivity 4.76

Compound: Ko 143
